Organism: Homo sapiens
Source: Enrichr library CCLE Proteomics 2020
Set type: proteins with high abundance in a cell line or tissue by mass spectrometry
Resource: https://portals.broadinstitute.org/ccle

Genes (313):
AATF, ABCC4, ABHD11, ABHD6, ACIN1, ACOT9, ADAM17, AFF4, AGRN, AHCYL1, AHCYL2, AHNAK, AKAP8, ALPK3, AMOTL1, AMOTL2, ANKRD2, APP, ARG2, ARID4B, ARRB1, ARVCF, ASTE1, ASXL1, ATF6,
ATP11A, ATP7B, BBC3, BCLAF1, BICC1, BOP1, BRWD1, C16orf96, C1orf226, C1RL, CACNA1F, CADM4, CASK, CBR4, CCAR1, CCDC134, CCDC8, CCDC86, CCNL2, CCT6A, CDC42EP1, CDH16, CDK11A, CDK11B, CDKN2AIP,
CEBPD, CENPV, CEP89, CEPT1, CHTOP, CLASRP, CLDN1, CLMN, CLYBL, COQ8B, CREB5, CRLF1, CRYAB, CRYBG2, CRYM, CSNK1G2, CTCF, CUL4A, CYP2S1, DCAF5, DCDC2, DDB1, DDB2, DDX18, DDX39B,
DNAH1, DNTTIP2, DPP7, DSC2, DXO, EBNA1BP2, ECI1, EFHD1, EFNB3, EFTUD2, EPB41L5, EPHA2, ERC1, ERO1B, ESF1, ETFBKMT, ETHE1, EXOSC7, EXOSC9, FAM169A, FAM184B, FARP1, FAS, FAT1, FAT3,
FNBP1L, FRMD4A, FYTTD1, GALNT14, GCC2, GCHFR, GNAQ, GNL3, GOLGA2, GTF3C6, H1-2, H1-4, HAVCR1, HIVEP1, HOXD9, HSP90B1, HSPG2, IK, ILF3, ISYNA1, ITGA2, ITPRID2, IWS1, JADE3, JAG2,
KANK1, KAZN, KCNB1, KDSR, KIDINS220, KIF26B, KLHL27, KNOP1, KPNA3, LAMA5, LAMB1, LAMC1, LEMD3, LRRN4, MACF1, MDN1, MFAP1, MLLT3, MPHOSPH10, MPHOSPH6, MSI1, MTFP1, MTHFD1L, MTHFD2L, MYBBP1A,
MYCN, NAPSA, NATD1, NEDD4L, NFAT5, NFIL3, NGDN, NLRC5, NOC3L, NOL7, NOLC1, NOP14, NOP16, NOP53, NOS1AP, NOSTRIN, NOTCH1, NRF1, NT5DC3, NUCLEOLIN, NUP210, NUP54, NUP88, ORAI1, PAF1,
PARD6B, PARD6G, PARN, PATJ, PAX6, PCK2, PDCD11, PDIA5, PDZD8, PDZK1, PHACTR3, PHC2, PHLDB1, PHLDB2, PHLDB3, PHRF1, PISD, PLEKHA1, PLEKHA2, PLEKHG3, PLEKHN1, PNISR, PNKD, PNN, PNPLA4,
POLR1G, POMT2, PON2, PPFIBP1, PRKCI, PRODH, PROSER2, PRPF38A, PRPF38B, PRPF40A, PTK7, PUSL1, PWP2, PXMP2, PYCR1, RAB11FIP1, RAB11FIP3, RAB9A, RAB9B, RANBP2, RASSF3, RBBP6, RBM25, RBM26, RBMS2,
RCN2, REPIN1, RETREG2, REV1, RGPD5, RHPN2, RNFT2, RPUSD3, RRM2B, RRP1, RRP15, RRP1B, RRP36, RRS1, RSL24D1, RSRC2, S100A10, SALL1, SAP30BP, SCAF1, SDHAF4, SEMA4F, SERPINB7, SETD1A, SFN,
SGPP1, SHROOM2, SIDT2, SLC22A23, SLC2A3, SLC2A8, SLC34A2, SLC39A6, SLC4A7, SLC66A2, SLCO4A1, SLTM, SMIM13, SMPD2, SNRNP70, SPRY1, SPRY4, SQOR, SRCIN1, STK24, STRN, SUPT3H, SURF6, SYS1, TAMM41,
TBL3, TCOF1, TFDP2, THRAP3, TIMM22, TMEM102, TMEM120A, TMEM128, TMOD1, TNFRSF10A, TOR1AIP2, TP53BP1, TPD52L1, TPR, TRA2A, TRIM13, TRIM55, TRPM4, TWNK, UTP23, WBP4, WDR75, XBP1, XXYLT1, YES1,
YTHDC1, ZBED3, ZBTB10, ZC3H6, ZC3HC1, ZCCHC7, ZFR, ZFX, ZFYVE27, ZIC2, ZMAT3, ZNF496, ZNF574

Gene list: SNGM ENDOMETRIUM TenPx42
